Organism: Rattus norvegicus
Source: Gene Ontology annotations
Aspect: biological process
Evidence codes: IEA electronic annotation; ISO sequence orthology

Genes annotated directly (1):
- Foxj2 (forkhead box J2): involved in, IEA; ISO

GO term: negative regulation of blood vessel endothelial cell differentiation
Any process that stops, prevents, or reduces the frequency, rate or extent of blood vessel endothelial cell differentiation.
Identifier: GO:0110059
Parent terms: is a negative regulation of endothelial cell differentiation; is a regulation of blood vessel endothelial cell differentiation
Regulates: negatively regulates blood vessel endothelial cell differentiation
